# SPI1 (Spi-1 proto-oncogene) (part 10 of 12)

Organism: Homo sapiens
Source: UniBind robust binding sites
Method: ChIP-seq peaks with a well-placed motif match, within 1000 bases of a transcription start site; from most of the collection's experiments

Genes with a site, most supported first, continued:
ENSG00000271267, ENSG00000223503, RAB25, AL365181.1, GPATCH4, AL590666.4, AL590666.5, PEAR1, FCRL3-AS1, CD1B, OR2AQ1P, ENSG00000271890, LOC101928264, LOC124900450, IGSF9, KCNJ10, CASQ1, PEA15-AS1, ENSG00000274562, LY9, TSTD1, ENSG00000270149, PFDN2, NIT1, USP21,
AL590714.1, APOA2, NR1I3, AL831711.1, FCGR3B, RN7SL466P, NOS1AP, ENSG00000285636, DDR2, ENSG00000225122, RNA5SP63, FAM78B, LINC01363, Z99943.1, ENSG00000250762, SFT2D2, ENSG00000227722, LOC101928565, RPL7AP19, AL031726.2, F5, SELP, RN7SL333P, ENSG00000232959, MYOCOS,
LOC100422548, RNU6-693P, ENSG00000279061, RPL30P1, ENSG00000223828, LOC124904756, ENSG00000224968, CLEC20A, TEX35, LOC101928866, MIR4424, ENSG00000229407, TOR1AIP2, OVAAL, AL358393.1, AL355482.1, AL390856.1, SHCBP1L, ENSG00000226570, C1orf21, C1orf21-DT, AL078645.1, ENSG00000279401, LINC01350, HMCN1,
PDC, PDC-AS1, LINC01036, AL136372.2, AL713866.1, RGS13, RGS2, AL138778.1, ENSG00000221879, LINC01221, RPL23AP16, ZNF281, AC104461.1, LOC124900414, GPR25, LOC124904582, AC092800.1, RNU6-501P, ENSG00000235121, MIR6739, SHISA4, LMOD1, ENSG00000234678, RNU6-89P, ACTG1P25,
ENSG00000291234, TMEM183A, NPM1P40, ENSG00000227417, ENSG00000223505, ETNK2, GOLT1A, ENSG00000237848, RNA5SP74, CNTN2, LEMD1-AS1, LOC124900428, IL20, PIGR, ENSG00000236911, MIR29B2, MIR29C, ENSG00000287046, ENSG00000231648, G0S2, LOC124904503, ENSG00000226986, AC092017.4, RPL21P28, AL606468.1,
GARIN4, ENSG00000224584, ENSG00000228536, HDAC1P2, HHIPL2, ENSG00000227621, RN7SKP49, ENSG00000236773, LOC101927164, ENSG00000221406, RNU6-1008P, CNIH4, ENSG00000234478, ENSG00000270287, ENSG00000228548, RPS18P3, ENSG00000287205, PRSS38, WNT9A, ENSG00000215811, FTH1P2, ENSG00000229840, ACTA1, LOC124904546, TRIM67,
ENSG00000274121, ENSG00000224436, RN7SL299P, LOC124904553, ENSG00000236244, LINC00184, AL160408.4, LINC01348, ENSG00000233018, AL732292.2, ENSG00000230026, NID1, ENSG00000235371, ACTN2, RPL35P1, AL359259.1, LOC105373223, ADH5P3, AL590490.1, RGS7, SPMIP3, SCCPDH, ENSG00000227953, LOC105373273, AL390860.1,
OR3D1P, TRIM58, ENSG00000226191, ENSG00000289367, OR2AK2, LOC105373277, DIP2C-AS2, AL513304.1, ADARB2-AS1, ENSG00000234962, RNU6-889P, ENSG00000234556, ENSG00000234170, LOC105376350, LINC02669, AL513303.1, ENSG00000226005, AKR1E2, AKR1C7P, RPL26P28, CALML5, LOC105376380, LOC105376381, ENSG00000242147, ENSG00000240180,
ENSG00000229664, ENSG00000201581, PFKFB3-AS1, LOC107984202, ENSG00000238266, ENSG00000285845, LINC02665, ENSG00000270811, GATA3-AS1, AL390294.1, AC025946.1, SFTA1P, CELF2-AS2, AL731559.1, MIR4480, MIR4293, SUV39H2, ENSG00000272853, ACBD7, FAM171A1, VIM-AS1, HACD1, CACNB2, AIFM1P1, ENSG00000270727,
ENSG00000289528, RN7SKP219, EBLN1, AL157831.2, C10orf67, C10orf67-AS1, KIAA1217, LINC01516, GPR158-AS1, RNU6-632P, MYO3A, LOC101929073, ENSG00000284951, HSPA8P3, RNU2-24P, LRRC37A6P, ENSG00000290843, ENSG00000226016, AL390866.1, ENSG00000282996, RNA5SP308, JCAD, AL353796.2, CCND3P1, ENSG00000233387,
RPL23P11, ENSG00000288987, GJD4-AS1, MIR4683, ENSG00000287528, AL355300.1, ANKRD30A, LINC01518, ENSG00000259869, LINC02623, RET, RASGEF1A, ENSG00000230555, ZNF32, ENSG00000224162, SNORA74C-1, ENSG00000263482, ENSG00000251079, ENSG00000290453, ENSG00000226964, MAPK8, AC060234.3, AC060234.1, VSTM4, C10orf71,
ENSG00000236208, DRGX, CHAT, OGDHL, ASAH2B, AL589794.2, PRKG1, AL355314.1, AC016396.2, SLC16A9, MIR1296, DNAJC12, RPL26P29, TET1, HKDC1, FAM241B, PRF1, ADAMTS14, PCBD1, MIR7152, SPOCK2, DDIT4, DDIT4-AS1, ENSG00000288559, CFAP70,
ANXA7, CHCHD1, ENSG00000288823, COMTD1, ZNF503-AS1, ENSG00000279814, AL731568.1, RNA5SP321, AC010163.2, AL583852.1, ENSG00000228683, AL133481.3, NUTM2E, DPY19L2P5, PLAC9, SH2D4B, RGR, RPS3AP5, RPL7AP8, BMPR1A, AC067750.1, ENSG00000285257, MIR4678, MINPP1, ENSG00000286445,
LOC105378415, CH25H, IFIT5, LINC01375, RNU6-740P, ENSG00000252993, ENSG00000214549, RBP4, PDE6C, ENSG00000280485, RAB11AP1, AL138759.1, ENSG00000288526, ENSG00000234026, ENSG00000270099, RPS2P36, MIR607, ENSG00000232875, ENSG00000231398, HOGA1, ENSG00000249967, AVPI1, LOXL4, CNNM1, AL513542.1,
EBAG9P1, AL138921.2, HIF1AN, PAX2, AL133215.3, PSD, CYP17A1, AS3MT, LOC124902567, INA, SH3PXD2A-AS1, AL731574.1, LOC105378473, SORCS1, RNA5SP326, AL353740.1, ADD3, ADD3-AS1, RBM20, ENSG00000289954, ENSG00000288938, GUCY2GP, PLEKHS1, ENSG00000288933, TDRD1,
ENSG00000279796, SPMIP5, HSPA12A, VAX1, MIR3663HG, SLC18A2, SLC18A2-AS1, ENSG00000258114, EMX2OS, AL513324.1, NANOS1, LINC03036, DENND10, PHACTR2P1, ENSG00000289966, ENSG00000273767, AC063960.2, PLEKHA1, HTRA1, ENSG00000285955, ENSG00000270902, AL731577.1, DOCK1, ENSG00000223528, FOXI2,
ENSG00000279725, AL158166.1, ENSG00000232259, LINC01163, AL355537.2, ENSG00000289087, MGMT, AL355531.1, AL157832.1, GLRX3, FP565171.1, ENSG00000224758, UTF1, CALY, ENSG00000254536, NLRP6, LMNTD2-AS1, SNORA52, PNPLA2, POLR2L, ENSG00000287935, KRTAP5-5, AC068580.1, ENSG00000250644, TNNT3,
MIR4686, TRPM5, KCNQ1OT1, KCNQ1-AS1, CARS1, AC108448.3, FAM86GP, ENSG00000255276, LINC02749, OR52K3P, OR51A9P, ENSG00000290648, ENSG00000290651, ENSG00000221031, ENSG00000285498, BGLT3, OR51B3P, ENSG00000236248, OR51I2, OR52H1, OR52H2P, AC104389.5, OR52B1P, OR52B2, LOC101927825,
LOC124902623, ENSG00000255390, DCHS1, OR6A2, OR10A2, AC027804.1, TUB, AC116456.1, RIC3, RIC3-DT, LMO1, SNORA3B, AP006259.1, RN7SKP50, LINC02547, ENSG00000255401, RRAS2, CALCP, SOX6, PLEKHA7, MYOD1, TPH1, MRGPRX3, CSRP3, MIR4486,
NAV2-AS3, NELL1-AS1, SLC17A6, SLC17A6-DT, ENSG00000254465, ENSG00000255489, BBOX1, ENSG00000242527, MIR8068, LOC100421558, MPPED2, ENSG00000273908, ENSG00000277119, PRRG4, KIAA1549L, AC113192.1, ENSG00000254708, ENSG00000255427, AC090692.2, AC087277.2, RAG2, ALKBH3-AS1, AC087521.3, C11orf96, TSPAN18-AS1,
CRY2, MAPK8IP1, AC024475.1, CREB3L1, F2, MIR5582, CKAP5, LRP4-AS1, LRP4, ENSG00000271350, PACSIN3, YPEL5P2, LOC100128210, SSRP1, ENSG00000254979, AP002893.1, UBE2L6, BTBD18, LOC107984365, OR1S2, OR10Q1, OR10W1, ENSG00000289621, AP001652.1, OR5BR1P,
OR4D8P, OR10V3P, MS4A3, ENSG00000254952, CD5, LRRC10B, MIR4488, LOC101927495, MYRF, FADS3, SCGB1D2, AP003064.1, AP003064.2, AHNAK, LRRN4CL, GNG3, TMEM179B, MIR6748, TEX54, SNHG1, SNORD25, SNORD27, SNORD26, ENSG00000271100, AP001453.2,
KCNK4-CATSPERZ, RPS6KA4, AP005273.1, PPP2R5B, NAALADL1, PDCL2P2, AP000944.1, ENSG00000290057, ENSG00000279243, PCNX3, AP001266.2, CCDC85B, KLC2, LOC124902694, CNIH2, ENSG00000245156, AP001107.2, YIF1A, TMEM151A, AP001107.6, BRMS1, ENSG00000254596, CTSF, GRK2, AP001885.2,
RN7SKP239, GPR152, CABP4, UNC93B5, MIR6753, CPT1A, MIR3164, CCND1, MIR548K, AP002336.1, ENSG00000279459, SHANK2, DHCR7, FOLR2, ENSG00000228286, AP000593.4, AP003785.1, ART2BP, AP003065.2, ATG16L2, ENSG00000285693, ENSG00000256347, ENSG00000231726, LIPT2, LIPT2-AS1,
AP001972.1, AP001972.2, MIR326, AP001922.6, MAP6, AP001922.3, RNA5SP344, AP000785.1, WNT11, MYO7A, AQP11, ENSG00000254985, ENSG00000254829, RNU6-311P, RPL7AP54, AP000893.2, TMEM126A, HIKESHI, ENSG00000254727, ENSG00000254733, MIR3166, TYR, ENSG00000280385, ENSG00000279438, SLC36A4,
DEUP1, SRP14P2, ENSG00000278953, ENSG00000227593, SRSF8, AP000779.1, ARHGAP42-AS1, MMP12, ENSG00000204403, ENSG00000255403, RNU4-55P, SLN, AP003027.1, RNA5SP350, LOC102723966, POU2AF3, COLCA1, POU2AF1, RN7SKP273, ENSG00000254450, RNA5SP351, RNU6-893P, RNU6-44P, LINC02763, ENSG00000255710,
REXO2, ENSG00000278945, APOC3, AP000892.3, FXYD6-FXYD2, ENSG00000255163, CXCR5, ENSG00000254892, ENSG00000289553, NECTIN1-AS1, AP001360.3, RPS4XP12, ENSG00000271022, AP000755.1, AP002762.3, ENSG00000186268, OR10N1P, OR8B8, VSIG2, ROBO3, ENSG00000254943, HEPN1, AP001007.2, AP001007.3, RNU6-321P,
EI24, PATE4, ENSG00000255027, CDON, ENSG00000254607, KIRREL3, LOC101929473, ENSG00000289398, TP53AIP1, TMEM45B, ENSG00000287426, ADAMTS8, ENSG00000254842, RNU6ATAC12P, ENSG00000279497, JAM3, GLB1L2, LINC02714, ENSG00000256540, AC007406.1, B4GALNT3, LINC00942, LRTM2, AC005293.1, ENSG00000203648,
NRIP2, CCND2-AS1, ENSG00000290063, FGF6, DYRK4, KCNA1, AC006063.4, RN7SL391P, ENSG00000224906, SCARNA10, AC006064.5, ENSG00000257078, C1S, RNU6-485P, ACSM4, NIFKP3, FAM86FP, AC092745.5, AC092490.2, ENSG00000256661, PZP, ENSG00000231503, LINC00987, MIR1244-3, RNU6-700P,
CLEC12B, ENSG00000290036, KLRD1, LINC02617, ENSG00000277705, ENSG00000198134, MIR1244-4, RNU6-545P, DUSP16, CREBL2, AC008115.1, GPRC5A, MIR614, GSG1, EMP1, LINC01559, LOC105369668, PLBD1, PLBD1-AS1, ENSG00000289909, PIK3C2G, EEF1A1P4, ENSG00000256879, ENSG00000131982, SPX,
AC087235.2, ENSG00000278969, DNAI7, ETFRF1, AC092794.2, LMNTD1, ENSG00000256640, ENSG00000256557, PTHLH, ENSG00000255951, LINC00941, AC010198.1, ENSG00000226472, ENSG00000290531, ENSG00000270766, AC084824.4, AC079460.2, ALG10B, RPL7AP74, ENSG00000270273, ABCD2, LOC100129078, AC079684.1, AC012038.2, ENSG00000257657,
ARID2, ENSG00000289229, KNOP1P2, AC025031.3, ENSG00000278896, AC008035.1, LOC124900322, AC004241.4, AC004466.2, ENSG00000257985, AC004801.3, ENSG00000279875, AC024257.1, LALBA, MIR4701, DHH, ENSG00000257464, KCNH3, AC020612.4, ASIC1, AC008147.1, FAM186A, RN7SL519P, RNU6-1273P, ENSG00000257246,
AC068987.2, TMDD1, FIGNL2-DT, NR4A1AS, KRT80, KRT7-AS, ENSG00000257830, AC121757.1, KRT89P, KRT73, KRT1, LOC400036, KRT78, AMHR2, NPFF, LINC02381, NFE2, ENSG00000290814, OR6C2, OR2AP1, OR10P1, ENSG00000270458, GDF11, AC034102.8, AC073896.5,
SNORD59A, SDR9C7, LRP1, INHBC, MIR6758, LOC128125814, ARHGEF25, MIR6759, CDK4, RNU6-279P, MON2-AS1, MIR548C, MIR548Z, AC078889.1, ENSG00000256077, IFNG, MYRFL, KCNMB4, AC011601.1, GLIPR1L2, RTN4IP1P1, AC074031.1, MIR4699, PPFIA2, RNU6-977P,
ENSG00000257648, ENSG00000258128, ENSG00000289384, LINC02458, AC024909.1, ENSG00000279939, AC025034.1, LINC02392, LINC02823, AC025164.2, MTCH2P2, MIR5700, MIR7844, NR2C1, ENSG00000289476, ENSG00000289510, ENSG00000285030, AC008149.1, CDK17, AC007656.2, ENSG00000257580, SLC25A3, SLC17A8, ENSG00000271177, ANO4,
SPIC, ENSG00000258153, ENSG00000283052, LINC02401, AC025265.2, EID3, ENSG00000279176, AC079851.1, AC011595.1, CKAP4, RNU7-94P, CRY1, AC078929.1, ISCU, DAO, TRPV4, MIR4497, TCTN1, ENSG00000279925, MYL2, LOC124903094, ENSG00000257767, ALDH2, ENSG00000258373, ENSG00000257658,
HECTD4, LINC01234, AC010183.1, LOC124900329, AC078880.3, MIR620, AC130895.1, ENSG00000257883, HRK, LOC100506551, TESC, AC073864.1, AC084291.1, PEBP1, ENSG00000255714, SRRM4, PXN-AS1, SIRT4, AC003982.1, C12orf43, LOC124903037, ORAI1, AC084018.1, LRRC43, HCAR1,
HIP1R, AC027290.1, COPS5P2, MIR6880, ENSG00000279121, RNU6-927P, BRI3BP, LINC00939, LINC02826, AC079949.6, ENSG00000256292, ENSG00000288523, MIR3612, SLC15A4, AC130404.2, LINC02418, AC055717.2, RAN, AC073862.1, ENSG00000280200, AC117500.3, RNA5SP378, SNORA49, AC137590.2, NOC4L,
DDX51, AC148476.1, LRCOL1, RNU6-327P, RNU4ATAC12P, ENSG00000255807, ZNF891, ZNF10, ENSG00000256825, FAM230C, LINC00442, LOC107984132, ENSG00000224778, TPTE2, ENSG00000215572, ZMYM2, ENSG00000289235, ENSG00000279951, ENSG00000260131, ENSG00000279135, CNOT4P1, LATS2, ENSG00000236953, AL512484.1, ENSG00000289217,
SACS-AS1, AL391560.2, AMER2, LINC01053, NUP58, AL590787.1, RASL11A, RNY1P1, AL136439.1, GSX1, MTUS2, ENSG00000232117, LINC00385, TEX26, LOC124903256, ENSG00000230300, ENSG00000280431, SCAND3P1, SOHLH2, CCNA1, H2ACP1, SMAD9, EXOSC8, RN7SKP1, ENSG00000214222,
RGCC, MIR5006, ENSG00000237263, ENSG00000233259, ENSG00000283554, ENSG00000271216, DNAJC15, AL161714.1, ENSG00000235285, ENSG00000237361, SNORA31, AL138963.1, COG3, COX4I1P2, ENSG00000235366, SIAH3, CPB2, RN7SL288P, LINC00563, AL392048.1, AL157813.1, EBPL, ENSG00000277752, FAM124A, ENSG00000236044,
PCDH8, ENSG00000276208, ENSG00000226554, LINC00393, KLF12, ENSG00000235532, ENSG00000118903, RNY3P7, LOC780529, AL445604.1, TXNL1P1, SLITRK5, MIR4500HG, LINC01047, RNU6-75P, LINC00379, GPC5, GPC6, AL354811.1, ENSG00000289204, RN7SL585P, SOX21, SOX21-AS1, OXGR1, MBNL2,
AL442067.3, FARP1-AS1, SLC15A1, RNU6-83P, ENSG00000260992, AL137139.2, ITGBL1, METTL21C, ENSG00000286929, AL163534.1, ENSG00000279157, MYO16-AS1, AL161431.1, AL355974.2, LINC00396, LOC101927712, COL4A2-AS1, LOC124900341, SOX1, ENSG00000229520, AL356740.3, TFDP1, MIR548AR, ENSG00000289904, MIR4502,
OR11H6, PARP2, AL355075.4, RPPH1, PTCD2P1, RNASE9, RNASE12, ENSG00000258810, SLC39A2, ENSG00000258722, SMARCE1P3, LOC100129923, SNORD8, OR10G2, TRAV9-2, TRAV26-2, ENSG00000289495, TRD-AS1, TRDD1, TRDD2, TRDJ1, TRAJ52, TRAJ39, TRAJ35, TRAJ36,
TRAJ27, TRAJ22, TRAJ17, TRAJ9, TRAJ8, TRAJ7, TRAJ6, TRAJ5, MMP14, REM2, ENSG00000288931, RNA5SP383, REC8, TSSK4, ADCY4, NYNRIN, RPS27AP4, AL133372.3, HEATR5A, HEATR5A-DT, NUBPL, ENSG00000257155, SPTSSA, ENSG00000226677, ENSG00000279434,
RPL23AP70, ENSG00000259022, RALGAPA1, NKX2-1, ENSG00000257520, ENSG00000259121, ENSG00000258591, ENSG00000258934, ENSG00000258894, LINC02307, LINC00648, LOC100422641, RN7SL2, AL627171.1, L2HGDH, LOC124903423, ABHD12B, RNU6-1291P, AL358333.3, NID2, PTGDR, ENSG00000261208, PTGER2, ATP5F1CP1, GCH1,
LGALS3, DLGAP5, ENSG00000258469, OTX2, CCDC198, LOC100420347, ENSG00000258519, ENSG00000239510, RPL17P2, AL049874.3, TRMT5, SLC38A6, ENSG00000288928, ENSG00000258964, SNAPC1, GPHB5, RNU7-116P, AKAP5, ENSG00000289290, AL135978.2, RPL7AP5, ENSG00000258477, RPL12P7, ENSG00000258531, ENSG00000289180,
AL391262.1, ENSG00000258957, AL359317.1, SLC8A3, RN7SL77P, ENSG00000176043, AC005280.1, AC005280.2, ACOT1, ACOT6, DNAL1, RNU6-240P, AC005520.3, COQ6, FAM161B, VRTN, SYNDIG1L, AC005479.1, LTBP2, ENSG00000222604, MLH3, TMED10, AL691403.2, FLVCR2-AS1, IFT43,
ENSG00000258301, LRRC74A, ENSG00000201384, ENSG00000258718, AL049775.2, AL049775.3, LINC02328, AL161753.1, LINC02309, GALC, AL162171.1, ENSG00000258990, FOXN3-AS2, RN7SKP107, AL137230.1, ENSG00000258544, LINC00642, RNU7-30P, ITPK1-AS1, LYSET, MOAP1, ENSG00000259066, BTBD7, PPP4R4, AL133467.4,
TUNAR, AL133167.1, AL355102.1, ENSG00000258793, AL137786.2, LINC02291, BCL11B, AL160313.2, EML1, MIR345, ENSG00000258666, ENSG00000258500, AL163974.1, ENSG00000274884, SNORD114-28, SNORD114-27, SNORD114-29, MIR655, AL355836.2, DYNC1H1, ENSG00000259013, ENSG00000258959, MOK, LINC02323, AL132801.1,
RPL21P12, RPL17P4, ENSG00000259775, AL049840.6, AL049840.5, LOC124900347, ZBTB42, ENSG00000270371, IGHV4-30-2, IGHVIII-38-1, ENSG00000228966, IGHV4-61, IGHVII-60-1, IGHVIII-82, ENSG00000259337, ENSG00000290326, ELMO2P1, MIR4715, LINC02346, GABRB3, AC021979.2, ENSG00000270301, AC127522.1, ARHGAP11B-DT, ARHGAP11B,
FAN1, LOC400347, OTUD7A, CHRNA7, AC009268.2, AC009268.3, ENSG00000259505, GOLGA8A, ENSG00000287973, ENSG00000289289, ANP32AP1, TSLIG3B, ENSG00000259409, PAK6-AS1, IVD, SUMO2P15, DLL4, AC020661.2, AC087721.1, NDUFAF1, MIR626, CDAN1, ATP5PDP1, ENSG00000259742, SEMA6D,
ENSG00000259221, AC084757.2, USP50, AC020891.3, AC020891.1, ENSG00000259678, ENSG00000259296, TMOD2, AC090971.5, ENSG00000259632, RNU6-90P, BCL2L10, MYO5C, ENSG00000231169, ONECUT1, LOC101928499, WDR72, AC011912.1, AC018926.1, DNAAF4, DNAAF4-CCPG1, PYGO1, ENSG00000285805, ENSG00000261823, LINC01413,
GCOM1, MYZAP, FOXB1, ENSG00000289162, ENSG00000240163, LOC101928850, ENSG00000259564, C2CD4A, MIR6085, FBXL22, ENSG00000275785, DAPK2, OAZ2, SLC51B, ENSG00000259258, CILP, RNU6-686P, AC011939.3, SNORD13E, AC116913.1, SNORD18C, SNORD18B, ENSG00000280554, SMAD6, MIR4312,
ANP32A, ENSG00000259265, GRAMD2A, AC068397.1, LOXL1, ENSG00000277718, ENSG00000260483, TRCG1P, ENSG00000261714, ENSG00000260235, AC105020.5, ENSG00000246877, NRG4, AC027243.1, AC027243.2, RCN2, LINGO1-AS1, CRABP1, ENSG00000259474, HYKK, ENSG00000279421, CHRNA3, RPL18P11, ENSG00000290426, RNU6-415P,
RASGRF1, MINAR1, AC015871.7, ENSG00000259642, FDPSP9, ENSG00000279705, AC087761.1, LINC00927, ABHD17C, AC103858.2, ENSG00000284709, AC023034.1, LINC01583, RNU1-77P, CPEB1, FSD2, WHAMM, AC022558.3, BTBD1, MIR4515, AC048382.6, AC021739.2, AC021739.5, KLHL25, ENSG00000259734,
MRPS11, MRPL46, LINC01586, POLGARF, ENSG00000279708, RHCG, LINC00928, ENSG00000259441, SV2B, THRAP3P2, AC106028.2, AC106028.4, AC112693.1, ENSG00000258785, ENSG00000280304, LETR1, AC015574.1, ENSG00000259702, LOC124903585, LOC105371009, AC015722.1, ENSG00000259475, AC015660.3, ENSG00000259363, DNM1P46,
SPATA41, AC027020.2, AC015712.1, GCAWKR, UBE2Q2P13, AC140725.1, WASH3P, NME4, RAB11FIP3, PRR35, ENSG00000279441, Z97653.1, LMF1, ENSG00000260702, AC120498.8, CACNA1H, CCDC154, AL031600.3, AL031600.2, AL133297.1, LOC105371046, SYNGR3, AC005606.2, MIR1225, PKD1-AS1,
PGP, E4F1, MIR3677, ABCA3, ABCA17P, NTN3, ENSG00000259784, ENSG00000279162, PRSS33, PRSS41, FLYWCH1-AS1, LOC100128770, ENSG00000279330, AC006111.1, AC006111.2, LINC01569, RN7SL850P, NAGPA-AS1, AC074052.2, USP7-AS1, AC012178.1, AC027277.1, PRM3, LOC124900380, TNFRSF17,
ENSG00000278979, AC131391.1, AC010333.3, AC109597.2, LINC03107, PARN, AC138932.5, PKD1P6, AC126763.1, MIR3180-4, BMERB1, AC002550.1, GPRC5B, RNU6-944P, AF001550.1, ZP2, AC092119.3, LOC105371129, AC092338.1, ENSG00000260905, AC127459.1, USP31, CACNG3, AC133552.5, ENSG00000261045,
IL21R-AS1, AC016597.2, LOC124900376, AC138904.3, NUPR1, ENSG00000271495, ENSG00000252461, MIR4517, NFATC2IP-AS1, SPNS1, ENSG00000261067, LAT, AC009093.2, AC009093.4, ENSG00000198106, ENSG00000289029, ENSG00000279583, SLC7A5P1, ENSG00000288632, RN7SKP127, KIF22, DOC2A, SGF29P2, ENSG00000273724, ENSG00000280211,
HSD3B7, AC009088.1, AC093520.1, AC026471.4, SLC5A2, AHSP, AC012186.2, ENSG00000259821, ENSG00000259918, LINC02192, AC096996.2, SYNAGE, ENSG00000262950, AC007861.2, AC007610.5, MIR6771, ENSG00000205414, ENSG00000261056, ENSG00000279741, ENSG00000280027, AKTIP, ENSG00000283304, ENSG00000259725, MTND5P34, GNAO1,
GNAO1-DT, MIR6863, AC009090.3, CCDC102A, AC092118.2, MMP15, ENSG00000260186, NDRG4, CDH5, CMTM4, CA7, ENSG00000280334, AC027682.6, ENKD1, C16orf86, ENSG00000261884, SLC7A6, ENSG00000260459, AC009032.1, NQO1-AS1, PDPR, RN7SL279P, ENSG00000221514, IL34, CALB2,
ENSG00000261611, LOC105371335, AC009087.1, AC116667.1, ENSG00000260848, AC009053.2, RPS10P23, ENSG00000270945, ZNRF1, CFDP1, ENSG00000262583, CPHXL, AC108125.1, LOC112268165, ATMIN, ENSG00000280182, MIR7854, SDR42E1, AC010551.1, ENSG00000289551, AC026469.1, GSE1-AS1, MIR6774, AC092327.2, MTHFSD,
FLJ30679, AC009154.1, ENSG00000260795, ENSG00000289423, AC136285.3, ZCCHC14, ZCCHC14-DT, JPH3, ZNF469, ZFPM1-AS1, ENSG00000256982, LINC00304, CMPK1P2, AC010538.1, VPS9D1-AS1, CENPBD1P, AFG3L1P, URAHP, RPH3AL, ENSG00000262294, TIMM22, ABR, ENSG00000235361, AC144836.1, ENSG00000262777,
SLC43A2, PRPF8, MIR22, ENSG00000263050, MIR212, ENSG00000280333, ENSG00000279562, AC005696.1, CCDC92B, ENSG00000262106, ENSG00000280268, ASPA, ITGAE, NCBP3, RN7SL774P, AC091153.2, PELP1, PELP1-DT, GLTPD2, MIR6864, MIR6865, SLC52A1, AC004148.1, C1QBP, PITPNM3,
AC004706.1, SLC13A5, ENSG00000244283, ENSG00000262990, SPICP3, ALOX12, AC040977.1, ENSG00000267047, ENSG00000267532, BCL6B, MIR324, SLC35G6, ENSG00000277957, ALOX12B, MIR4314, HES7, ENSG00000271002, SLC25A35, MYH10, AC087501.1, AC087501.2, AC005323.1, TMEM220, TMEM220-AS1, ENSG00000285220,
AC015908.4, ARHGAP44, ARHGAP44-AS1, MGC12916, AC005224.2, AC013248.1, FBXW10B, RN7SL442P, CENPV, LRRC75A, ZNF624, AC098850.2, LINC03227, ENSG00000278864, AC055811.3, SHMT1, EVPLL, AL353997.2, ENSG00000267441, ENSG00000233327, ENSG00000224126, ENSG00000265693, MIR1180, LOC105371574, RPL17P43,
AC115989.1, LOC124900397, ULK2, AC015726.2, ENSG00000289453, AC233702.7, LINC02693, KCNJ18, UBBP4, ENSG00000264970, RPS16P8, ENSG00000266771, SARM1, SLC46A1, AC015917.2, FOXN1, ALDOC, SNORD42B, SNORD4B, TRAF4, AC010761.2, AC024267.5, SEZ6, ABHD15, RNU6-920P,
LOC124900394, AC104984.1, SNORD63, AC130324.3, AC138207.1, AC079915.1, ENSG00000278977, RNA5SP437, ENSG00000264164, ENSG00000265574, PSMD11, CDK5R1, ENSG00000266718, AC024610.2, AC004147.3, CCL11, ENSG00000264174, AC004223.2, NLE1, ENSG00000267102, ENSG00000267745, AC015911.5, TOMM20P2, RASL10B, CCL5,
LYZL6, LHX1-DT, ENSG00000275029, MIR378J, AC006449.1, MIR4726, LOC105371762, RNA5SP440, GRB7, LRRC3C, MIR6884, MED24, MIR6866, ENSG00000264655, ENSG00000264488, KRTAP4-12, TBC1D3P7, ENSG00000289252, KRT42P, EIF1, RN7SL399P, KLHL10, ZNF385C, KCNH4, RNU7-97P,
PLEKHH3, CNTNAP1, CNTD1, COA3, G6PC1, VAT1, ENSG00000285057, ENSG00000279602, ARL4D, RNU6-406P, MIR2117HG, MIR2117, NAGS, LOC124904152, MIR6782, AC003043.1, LINC01180, FMNL1-AS1, ENSG00000264070, MAPT, ENSG00000289729, RPRML, AC002558.3, MYL4, RNU7-186P,
SCRN2, COPZ2, MIR152, MIR1203, SKAP1, HOXB8, ENSG00000244649, LINC03057, RPL9P28, ENSG00000244559, HOXB13, RPL21P124, MIR6165, NGFR-AS1, AC027801.1, PICART1, AC002401.3, SAMD14, COL1A1, AC021491.3, SMIM36, AC106858.1, ENSG00000286732, LOC101927557, ENSG00000280028,
AC015845.2, AC015813.4, LPO, MIR142HG, ENSG00000290039, ENSG00000266561, RNU1-52P, GDPD1, ENSG00000278863, MIR21, ENSG00000241913, SCARNA20, AC005746.1, TBX4, AC018628.2, AC005828.5, ENSG00000270587, ENSG00000271779, ENSG00000272400, ENSG00000264057, ENSG00000266155, AC037487.2, MIR634, ENSG00000264093, RN7SL756P,
AC005332.1, PRO1804, ABCA5, AC097641.2, SDK2, LINC00469, FADS6, USH1G, NT5C, ENSG00000279035, AC011933.2, MIR6785, RECQL5, SAP30BP, ENSG00000267426, FOXJ1, RNF157-AS1, PRPSAP1, SNORD1C, LINC00868, SEPTIN9-DT, ENSG00000267506, SYNGR2, BIRC5, ENSG00000283914,
RNU6-638P, CEP295NL, AC100788.1, C1QTNF1-AS1, AC100791.2, AC100791.1, LINC01978, AC124319.2, NPTX1, RPL31P7, LOC400627, ENSG00000280351, AC127496.5, AC027601.4, LINC03048, BAHCC1, MIR6786, AC145207.6, GPS1, RFNG, TEX19, FN3KRP, ENSG00000263063, FN3K, COLEC12,
CETN1, ENSG00000265179, AP000894.3, ENSG00000132204, LOC105371956, ENSG00000235422, ENSG00000177337, ENSG00000265316, ENSG00000279885, ENSG00000266441, AP005062.1, AC006566.1, ENSG00000266708, TOMM20P3, ENSG00000212572, ENSG00000266604, ENSG00000264714, ENSG00000257513, ENSG00000291183, LOC101927511, ENSG00000266995, ENSG00000280302, ENSG00000289550, AP005131.2, AP005131.3,
ENSG00000279962, RHOT1P1, ENSG00000263748, RN7SL233P, AC091043.1, RNU6ATAC20P, GATA6-AS1, GATA6, RNU6-702P, AC027449.1, RPS4XP18, LINC02958, TTC39C-AS1, RNA5SP452, ENSG00000243925, ENSG00000263829, PCAT18, AC016382.1, DSG1-AS1, SLC25A52, AC011825.2, GAREM1, LOC112268208, ENSG00000228835, KLHL14,
DTNA-AS1, ENSG00000289867, ENSG00000279989, LOC124904288, RPL17P45, KC6, LOC100422497, PSTPIP2, RNY4P37, ENSG00000267587, ELOA2, AC012254.1, ENSG00000267800, IER3IP1, ENSG00000267228, ENSG00000267156, ENSG00000267187, ENSG00000279707, ENSG00000286583, ZBTB7C-AS2, ENSG00000267591, AC012433.2, ENSG00000289868, ENSG00000280098, LINC01919,
SNORA37, DYNAPP3, DYNAP, LINC01929, ENSG00000267402, LINC01416, AC009271.1, LOC124904363, ATP8B1, ENSG00000231544, AC105105.2, ALPK2-AS1, LINC01926, LOC124900406, ENSG00000224367, RAX, CCBE1, ENSG00000224161, RPLP0P12, RNU6-567P, RNU4-17P, CDH20, ENSG00000267487, RNU6-142P, LINC01924,
ENSG00000275448, MIR5011, DSEL, DSEL-AS1, ENSG00000266304, LINC01910, ENSG00000265698, ENSG00000288828, AC091646.1, CBLN2, ENSG00000266774, AC103808.6, ZNF516-AS1, ZNF516, RPL26P35, AC100863.1, AC123786.1, ENSG00000279637, ENSG00000279981, ENSG00000267409, KCNG2, AC139100.1, PARD6G, PLPP2, C2CD4C,
CIMAP1D, MADCAM1, AC004449.1, FGF22, PRSS57, ENSG00000267530, LOC101928450, MIR3187, MED16, RNU6-9, GRIN3B, GPX4, AC005330.1, PWWP3A, RNU6-1223P, ENSG00000267125, AC012615.4, DOT1L-AS1, ENSG00000105694, GNG7, ZNF554, KF456478.1, RPL35P10, GNA15, SMIM44,
ENSG00000266959, HMG20B, GIPC3, TBXA2R, CACTIN-AS1, PIAS4, FSD1, UBXN6, MIR7-3HG, AC005523.2, LOC105372253, RFX2, ENSG00000267299, RPL7P50, PEX11G, ZNF358, MIR6792, PCP2, CLEC4M, CCL25, FBN3, CERS4, ZNF414, MUC16, OR7G1,
ENSG00000275787, C3P1, MIR5589, ICAM4-AS1, ICAM5, ATG4D, MIR1238, MIR199A1, CNN1, RNA5SP464, ZNF20, RPL28P5, AC008758.2, AC010422.4, MAN2B1, WDR83, AC018761.4, RTBDN, AC007787.1, ENSG00000279044, RN7SL619P, ENSG00000267519, PALM3, MISP3, ADGRL1,
AC011509.3, AC011509.2, AC008569.1, TECR, OR7A10, OR7A11P, ENSG00000268564, HACL2, NOTCH3, CYP4F12, AC004597.1, ENSG00000267594, OR10H5, ZNF861P, ENSG00000288618, CYP4F2, ENSG00000280332, C19orf44, CALR3, MED26, ENSG00000141979, AC024075.3, USHBP1, CCDC194, HMGB3P29,
ENSG00000279300, AC008761.1, ENSG00000279617, SSBP4, AC010335.1, CRLF1, TMEM59L, GDF1, ENSG00000269019, ENSG00000268560, ZNF66, AC123912.4, ZNF208, GOLGA2P9, ENSG00000271149, AC010300.1, ENSG00000266906, AC005381.1, C19orf12, ENSG00000289030, ENSG00000278895, ZNF536, AC005597.1, PDCD5, ANKRD27,
RGS9BP, LRP3, AC008738.3, AC008738.5, ENSG00000277013, ENSG00000289539, GPI, WTIP, ZNF30, ENSG00000270876, FAM187B2P, AC002128.1, ENSG00000288942, U62631.1, DMKN, ETV2, LIN37, ARHGAP33, NPHS1, KIRREL2, LRFN3, COX7A1, ENSG00000267142, ZNF420, AC010632.1,
ZNF571-AS1, CAPN12, MRPS12, ACP7, SUPT5H, ENSG00000269188, ENSG00000268243, BLVRB, SPTBN4, NUMBL, ENSG00000224476, CEACAM6, LOC112268252, ENSG00000269119, CD177, ETHE1, CADM4, ZNF283, ENSG00000267188, ZNF229, CEACAM20, IGSF23, ENSG00000224916, APOC4, EXOC3L2,
ENSG00000242675, RSPH6A, FOXA3, AC007785.1, LOC93429, HIF3A, MIR3190, ZNF541, TULP2, NUCB1-AS1, ENSG00000283251, ENSG00000269009, SLC6A16, RCN3, ADM5, CPT1C, AC011495.3, SIGLEC16, NAPSA, ENSG00000289950, KLK15, KLK5, AC011473.2, AC011473.3, KLK13,
ENSG00000268581, SIGLEC9, SIGLEC7, LINC01872, ENSG00000268595, CLDND2, SIGLEC14, MIRLET7E, MIR99B, MIR125A, HAS1, ENSG00000269483, ENSG00000270248, ENSG00000243680, AC011468.3, ZNF347, CACNG7, CACNG6, AC245052.7, ENSG00000238094, GP6, TMEM190, TMEM238, NLRP11, NLRP4,
ENSG00000213014, AC006116.9, ZNF582-DT, ZNF154, ENSG00000268750, ZNF587B, AC010326.3, ENSG00000270804, ZNF418, ENSG00000279611, RNF225, ENSG00000228643, ENSG00000233684, AC114808.2, MYT1L, LINC01250, ENSG00000224885, LOC124907726, COLEC11, ENSG00000252238, PIK3CDP1, RNF144A, ID2-AS1, KIDINS220, RNU4-73P,
AC104794.3, AC104794.5, ATP6V1C2, AC092687.3, ENSG00000270488, MIR548S, MIR3125, LOC100506474, NBAS, DDX1, GACAT3, AC130710.1, AC079148.1, OSR1, ENSG00000235911, SDC1, APOB, KLHL29, RPS13P4, FAM228A, LOC105374328, POMC, LINC01381, ENSG00000231655, GAREM2,
KCNK3, AC013472.2, EMILIN1, CGREF1, IFT172, LOC124906143, LINC01460, LOC105374378, AC105398.1, SNORA10B, ENSG00000278908, AC009305.1, AL133247.1, RNU6-647P, MIR4430, ENSG00000187999, ENSG00000288994, AC018693.1, ARHGEF33, AC013480.1, LOC100421122, RN7SKP66, ENSG00000277311, ENSG00000276048, SIX3,
SIX3-AS1, SIX2, TMEM247, MSH2, KCNK12, STON1-GTF2A1L, STON1, LOC105374597, ENSG00000241114, AC008280.3, CIMIP6, ENSG00000231334, ENSG00000227799, RNU6-221P, ENSG00000233891, AC010733.2, AHSA2P, AC107081.2, AC107081.4, MIR5192, ENSG00000270354, LGALSL, ENSG00000223935, LINC01812, BMP10,
LOC100421347, ENSG00000229948, PCBP1, AC016700.3, ENSG00000235035, ENSG00000231386, CLEC4F, RPSAP28, NAT8, SLC4A5, DCTN1, WBP1, ENSG00000270996, AC016716.2, ENSG00000182814, LINC01964, ATOH8, RNF103, ENSG00000288734, ENSG00000283270, IGKV2D-40, AC103563.2, ENSG00000287362, TRIM51JP, ADRA2B,
AC021188.1, NEURL3, LOC105373496, RNA5SP101, FAHD2B, ENSG00000279791, ENSG00000270252, ENSG00000271569, LOC124900516, C2orf92, VWA3B, CNGA3, AC092675.2, LOC105373508, SNORD89, CREG2, ENSG00000289167, AC007271.1, LOC100631243, ENSG00000288565, ENSG00000233639, ROSSALIND, AC012360.2, AC108058.1, LINC01886
